Gene list: HEBP1
Species: Homo sapiens
Database: Harmonizome dataset Pathway Commons Protein-Protein Interactions
Description: heme binding protein 1. The full-length protein encoded by this gene is an intracellular tetrapyrrole-binding protein. This protein includes a natural chemoattractant peptide of 21 amino acids at the N-terminus, which is a natural ligand for formyl peptide receptor-like receptor 2 (FPRL2) and promotes calcium mobilization and chemotaxis in monocytes and dendritic cells. [provided by RefSeq, Jul 2008] (NCBI Entrez Gene Database, 50865)
Link: http://www.ncbi.nlm.nih.gov/gene/50865
Set type: interacting protein
Association: protein-protein associations from low-throughput or high-throughput protein-protein interaction data
Measurement: association by data aggregation

Genes (355):
AAK1, ACOT8, ACOX1, ACTL6A, ACTN4, AGRN, AHNAK, AIMP1, AIMP2, ALB, ALDH3A2, ALYREF, ANXA2, AP2A1, APOB, ARG1, ATP5F1A, AURKA, AURKB, AZI2, BCAP31, BMP2K, CAD, CALCOCO2, CAMK2D,
CAMK2G, CAMKK2, CAT, CCNT1, CCT2, CCT3, CCT6A, CCT7, CDC5L, CDK3, CKAP4, CLTC, COL8A1, COPA, COPB1, COPB2, CSE1L, CSNK2A1, DARS1, DCD, DDR1, DDX21, DDX5, DHX15, DHX36,
DHX9, DLAT, DLST, DNAJC10, DSC1, DSG1, DSP, DST, DYNC1H1, DYNC1I2, DYNC1LI1, DYNC1LI2, DYNLL1, EEA1, EEF1D, EEF1G, EFTUD2, EGFR, EIF3A, EIF3B, EIF3C, EIF3E, EIF3F, EIF3I, EIF3L,
ELAVL1, EPPK1, EPRS1, EXOSC10, FER, FLG2, FLNB, GAK, GANAB, GAPDH, GCN1, GEMIN5, GNL3, GOLGA2, GOLGB1, GPRC5A, GSK3A, GSK3B, GTF2I, H1-1, H4C6, HDAC1, HDAC6, HNRNPA1, HNRNPA2B1,
HNRNPA3, HNRNPAB, HNRNPC, HNRNPD, HNRNPDL, HNRNPF, HNRNPH1, HNRNPK, HNRNPL, HNRNPM, HNRNPR, HNRNPU, HNRNPUL1, HNRNPUL2, HRNR, HSD17B4, HSP90AA1, HSP90AB1, HSPA1B, HSPA5, HSPA8, HTATSF1, IARS1, IDS, IKBKE,
ILF2, ILF3, IPO7, IQGAP1, ITGB4, JUP, KARS1, KLB, KRT1, KRT10, KRT13, KRT14, KRT15, KRT16, KRT17, KRT18, KRT19, KRT2, KRT5, KRT6A, KRT6B, KRT7, KRT73, KRT77, KRT8,
KRT80, KRT9, KTN1, LARP1, LARS1, LGALS3BP, LMNA, MAP3K11, MAPK14, MAPK8, MARK1, MARK2, MARK3, MARK4, MATR3, MAX, MELK, MET, MRE11, MTREX, MVP, MYBBP1A, MYC, MYH9, NAP1L1,
NAT10, NIP7, NONO, NOP2, NPM1, NQO2, NSUN2, NUCLEOLIN, NUMA1, PABPC1, PABPC4, PDHB, PDPK1, PFKP, PIM1, PKM, PKN1, PKN2, PLEC, PRDX1, PRKAA1, PRKAA2, PRKAB1, PRKAB2, PRKAG1,
PRKAG2, PRKCA, PRKCD, PRKDC, PRMT1, PRPF19, PRPF4, PRPF6, PRPF8, PSMA2, PSMA6, PSMA7, PSMC1, PSMC2, PSMC3, PSMC4, PSMC5, PSMC6, PSMD1, PSMD12, PSMD2, PSMD3, PTBP1, PUF60, QARS,
RACK1, RAD50, RANBP2, RANGAP1, RARS1, RBBP7, RBMX, RPL10, RPL10A, RPL11, RPL12, RPL13, RPL13A, RPL14, RPL15, RPL17, RPL18, RPL18A, RPL19, RPL23, RPL23A, RPL24, RPL27, RPL3, RPL30,
RPL31, RPL4, RPL5, RPL7, RPL7A, RPL8, RPLP0, RPN1, RPN2, RPS10, RPS11, RPS12, RPS13, RPS14, RPS15A, RPS16, RPS18, RPS19, RPS2, RPS20, RPS23, RPS24, RPS25, RPS26, RPS27,
RPS28, RPS3, RPS3A, RPS4X, RPS5, RPS6, RPS6KA1, RPS6KA3, RPS6KA4, RPS6KA6, RPS7, RPS8, RPS9, RPSA, RRBP1, RUVBL1, RUVBL2, SACK1H, SERBP1, SERPINB12, SF3A1, SF3B1, SF3B2, SF3B3, SF3B4,
SFPQ, SIK2, SIK3, SMARCA4, SMC2, SMC4, SNRNP200, SNRNP40, SNRPA1, SNRPB2, SNRPD2, SNRPD3, SNRPE, SPR, SPTAN1, SPTBN1, SQSTM1, SRP14, STK10, STK3, STK33, STK4, SUB1, SURF4, SYK,
SYNCRIP, TANK, TBK1, THOC2, TNIK, TNK1, TNK2, TNPO1, TP53BP1, TPR, TRIM28, TTN, TUBA1B, TUBA1C, TUBA4A, TUBB, TUBB3, TUBB4B, UBA52, UBC, ULK3, UPF1, UTRN, XPO1, XRCC6,
XRN2, YBX1, YWHAG, YWHAZ, ZNF326
